Organism: Homo sapiens
Source: ChEA3 tissue library, other lower GI
Content: genes co-expressed with the factor in samples of this tissue

Co-expressed genes (300):
ZNF146, SMARCAD1, TMED8, WDR26, MANEA, CHIC1, ZBTB33, TASOR, TRIM33, ZBTB1, RPRD1A, MAP3K7, LATS1, MSL2, CAMSAP2, RC3H2, SMAD4, KLHL9, ZXDB, TIGD7, ADAM10, ZNF41, FHIP2A, TRPC1, FRS2,
ATF2, PRKD3, PLEKHA8, PTAR1, MAP4K5, HAUS6, ZNF17, WWC2, POT1, IPO11, TRIM23, CLOCK, AFF4, WDR36, ZNF354C, GNPDA2, MTX3, KATNAL1, MEX3C, FKTN, BRAF, ZBTB11, PRKAR1A, HSPA13, RASA1,
MOSPD2, TENT2, MAP4K3, NUFIP2, LTN1, MINDY3, ATAD1, CCNJ, PRKCI, SLC30A6, USO1, TNKS2, FBXO11, NEDD1, MARCHF7, ZNF25, MFN1, AKAP11, SLC35A5, DIMT1, MBTD1, SIRT1, ZFX, OTUD4, GPR180,
ZNF780B, RB1, BPNT2, DMTF1, WDR35, TUBE1, BCLAF1, CANX, EFCAB7, IMPACT, PCNX4, RANBP6, SMARCA5, TMEM106B, MIB1, MYSM1, TRMT5, ZNF510, MFAP3, CEP120, ZNF12, XPO4, KLHL7, UBA6, FBXO30,
RNF38, ALG10B, BTBD1, POLI, MTCYBP14, RBM27, ZNF260, CACNA2D1, CHM, SF3B1, RBAK, SS18, ZFP1, ZDHHC17, ZBTB41, RMP64, PURB, RBBP9, SLC36A4, SNX14, G3BP1, LONRF1, GTF2A1, ETAA1, QKI,
TRAPPC6B, TAS2R20, RANBP2, C2CD5, DDX6, TRAPPC13, EPC2, CDC23, LEMD3, DPY19L2P1, EPS15, KANSL1L, ZNF441, POLR2M, SOS1, MAP3K2, CPNE3, GUF1, PTPN11, CCNT1, ABCE1, CRYZP1, PPP2R5E, DDX17, BMI1,
CLK4, PCMTD1, GABPA, YTHDC2, DIS3, RC3H1, MED23, PAPOLA, INTS2, NMD3, ZBTB21, RAB11FIP2, FBXO28, FBXL3, SOCS4, SMC6, ZFP62, HECTD2, GULP1, RNF139, ZNF107, CPSF6, ASF1A, NRAS, AP1G1,
TAS2R14, CBFB, CDH12P2, CNOT6, ZNF181, C5orf22, RBM26, ZMYND11, LARP4, PAN3, NFYA, ZBTB26, LYSMD3, DCAF17, ITCH, ABCA11P, ZBTB44, ZC3H7A, DPY19L3, ANKRD13C, PIK3CA, STRN, WDR47, NFAT5, MOB1B,
CAPN7, UBE4A, PDE6C, SMIM13, NCOA3, NUP58, FZD6, UBA3, UBE3A, ZNF84, CHML, ZMYM2, HCFC2, ATP11C, UBE2D3, PPP3CB, MED13, ZNF655, SCFD1, CEP85L, WDR5B, GPBP1, PJA2, ZNF709, TMEM184C,
WDR75, PIGN, RCOR3, OXR1, TOP2B, FAM13B, TRUB1, XPO1, ZNF248, KTN1, LANCL1, ZNF184, ADAM17, ERGIC2, ZNF182, PRMT3, SFPQ, ZNF24, EPM2AIP1, ZKSCAN8, RNF146, EIF4G2, ZBTB6, NR1D2, UHMK1,
NUP54, HACE1, RSPRY1, USP37, CGGBP1, NHLRC2, UBXN2B, SMAD5, ZNF624, ZNF654, ZNF75D, SYNCRIP, HP1BP3, PDCD6IP, GOPC, TLK1, VPS54, OSBPL8, OSBPL11, DCLRE1A, JMY, SP3, TBCEL, ZNF449, FBXO3,
ZNF420, TIA1, RP11-526D8.11, GTF3C4, UBA5, DCUN1D4, MATR3, DDX3X, YIPF6, UBN2, CASD1, LZTFL1, RNF138, ZC3H11A, SLC25A40, IPO7, CALM2P2, ZMYM1, ATP2C1, RBM18, FMR1, RUFY2, GNPTAB, CCNC, GTF2H2C_2

Transcription factor: ZFP28 (ZFP28 zinc finger protein)
